Chromobacterium sp. ATCC 53434: curated Gene Ontology annotations
Source: UniProt-GOA
Evidence codes: IDA direct assay; ISS sequence or structural similarity

extracellular region (cellular component, GO:0005576)
- ospC3 (Arginine ADP-riboxanase OspC3): located in, ISS

host cell cytoplasm (cellular component, GO:0030430)
- ospC3: located in, ISS

ADP-riboxanase-[protein] activity (molecular function, GO:0140740)
- ospC3: enables, IDA PMID:34671164
